MGI Mammalian Phenotype 2017
Organism: Mus musculus
Source: Enrichr
Each entry lists genes associated with a phenotype.

Pilra, Foxp3, Arf6 (MP:0012246 abnormal hepatic cord morphology)
Poglut1, Ptprb, Adam10, Ovol2, Mib1 (MP:0012254 absent intersomitic vessels)
Cecr2, Tmem67, Apaf1, Ptpn9, Casp3, Fuz, Grhl2, Dnm2 (MP:0012260 encephalomeningocele)
Vac14, Luzp1, Megf10, Hoxa1, Fbln1 (MP:0012261 increased hindbrain apoptosis)
Itgb1, Hgs, Csnk2a1, Pak1ip1, Hsd17b7, Zfp423 (MP:0012263 decreased hindbrain size)
Ptprb, Myocd, Ift54, Abi1, Rdh10, Ift46, Ift38 (MP:0012270 cardiac edema)
Tcf7l1, Drap1, Plpp3 (MP:0012274 increased axial mesoderm size)
Pdgfra, Fat4, Dchs1, Fgfr3 (MP:0012279 wide sternum)
Hoxa10, Cbx2, Ssbp3, Hoxb8, Hoxb7 (MP:0012283 decreased sternebra number)
Kmt2a, Zbtb16, Tshz1, Hoxc4, Rpl38, Hoxa5 (MP:0012284 increased sternebra number)
Prickle1, Pcnt, Ift27 (MP:0012285 misaligned sternebrae)
Mbnl2, Atp1a3, Nalcn, Sik3, Hcrt (MP:0012288 abnormal paradoxical sleep pattern)
Atp1a3, Sik3, Hcrt (MP:0012289 abnormal non-rapid eye movement sleep pattern)
Chrnb2, Mapt, Nlrp6, Lpar5 (MP:0012306 enhanced spatial learning)
F11, Mgat4b, F12, Klkb1 (MP:0012359 increased partial thromboplastin time)
Hgs, Nmnat2, L1cam (MP:0012484 decreased corticospinal tract size)
Kcnj6, Agtpbp1, Hoxb1, Grid2, Atp2b2, Hoxb2, Il17rd, Atoh1 (MP:0012490 abnormal cochlear VIII nucleus morphology)
Efnb2, Tbx1, Aldh1a2 (MP:0012493 absent pharyngeal arch arteries)
Vac14, Hexb, Lig4, Cep63 (MP:0012504 increased forebrain apoptosis)
Tjp1, Tcof1, Rad54l2, Fkbp8, Enpp2, Hsd17b7, Atp2c1 (MP:0012505 increased neural tube apoptosis)
Gnptab, Htt, Eml1, Zfyve26 (MP:0012506 brain atrophy)
Gng5, Ccm2, Kcnh2 (MP:0012511 dilated aortic sac)
Ccn2, Ryr1, Fgfrl1 (MP:0012514 pectus excavatum)
Dsp, Wt1, Tcf21, Matr3, Nkx2-5 (MP:0012515 abnormal heart apex morphology)
Cnbp, Otx2, Ssbp3, Dkk1 (MP:0012517 absent diencephalon)
Mbd4, Ift122, Brd7 (MP:0012531 delayed limb development)
Kdm2b, Mitf, Pax2, Tfap2a, Arhgap35 (MP:0012535 abnormal optic fissure closure)
Gdf11, Rpl24, Rps7, Pax2 (MP:0012536 delayed optic fissure closure)
Cryba1, Socs7, Mcph1 (MP:0012538 persistent hyaloid artery)
Traf4, Tulp3, Grhl3, Pax3 (MP:0012547 spina bifida cystica)
Stip1, Irf9, Wdr62, Dnajb9, Ripk1, Washc1, Tlr4, Sod2 (MP:0012556 increased cell death)
Rpgrip1, Ap1g1, Crx, Ctnna1, Lama1, Prph2, Rpe65 (MP:0012671 retinal spots)
Vangl2, Gpr161, Ptk7, Rtel1 (MP:0012675 enlarged floor plate)
Scube1, Lmo4, Trim71, Grhl2 (MP:0012686 everted embryonic neuroepithelium)
Itgb1, Scube1, Brd2, Ovol2, Alx1, HLA-DOA (MP:0012702 increased embryonic neuroepithelium thickness)
Sec23a, Tcof1, Lep, Cnbp, Rad54l2, Ovol2, Lemd2 (MP:0012706 decreased embryonic neuroepithelial cell proliferation)
Msgn1, Rab23, Plxnb2, Tulp3, Csk, Sp8, Grhl2, Mgat1 (MP:0012707 incomplete caudal neuropore closure)
Cbx7, Scd1, Hr, Pex3, Plin2, Tm9sf4 (MP:0012725 small sebaceous gland)
Mesp2, Fbxw7, Cfl1, Dll1 (MP:0012728 abnormal somite border morphology)
Kctd10, Otulin, Hoxa1, Dll4 (MP:0012730 abnormal internal carotid artery morphology)
